GO term: oenocyte delamination
Species: Drosophila melanogaster
Database: Gene Ontology annotations
Description: The negative regulation of cell adhesion process in which an oenocyte splits off of an existing epithelial sheet.
Identifier: GO:0060233
Parent terms: is a delamination
Aspect: biological process
Evidence codes: IMP mutant phenotype

Genes annotated directly (2):
- aos (argos): involved in, IMP PMID:15572130
- aop (anterior open): involved in, IMP PMID:15572130
